# SB-675259-M

Organism: Homo sapiens
Source: Probes & Drugs

Targets (27):
- ADCK1 (aarF domain containing kinase 1): inhibitor; biochemical pActivity 5.99
- AKT1 (AKT serine/threonine kinase 1): inhibitor; biochemical pActivity 5.91
- AKT2 (AKT serine/threonine kinase 2): inhibitor; biochemical pActivity 5.95
- CAMK1G (calcium/calmodulin dependent protein kinase IG): inhibitor; biochemical pActivity 7.83
- CDK1 (cyclin dependent kinase 1): inhibitor; biochemical pActivity 5.84
- CDK16 (cyclin dependent kinase 16): inhibitor; biochemical pActivity 6.82
- CDK17 (cyclin dependent kinase 17): inhibitor; biochemical pActivity 6.14
- CDK2 (cyclin dependent kinase 2): inhibitor; biochemical pActivity 6.44
- CDK6 (cyclin dependent kinase 6): inhibitor; biochemical pActivity 6.17
- CDK9 (cyclin dependent kinase 9): inhibitor; biochemical pActivity 5.84
- CDKL5 (cyclin dependent kinase like 5): inhibitor; biochemical pActivity 7.06
- CLK1 (CDC like kinase 1): inhibitor; biochemical pActivity 5.99
- CLK2 (CDC like kinase 2): inhibitor; biochemical pActivity 6.34
- CLK4 (CDC like kinase 4): inhibitor; biochemical pActivity 6.3
- DYRK1A (dual specificity tyrosine phosphorylation regulated kinase 1A): inhibitor; biochemical pActivity 7.03
- GRK2 (G protein-coupled receptor kinase 2): inhibitor; biochemical pActivity 5.67
- GSK3A (glycogen synthase kinase 3 alpha): inhibitor; biochemical pActivity 9.96
- GSK3B (glycogen synthase kinase 3 beta): inhibitor; biochemical pActivity 9.55
- MAP2K1 (mitogen-activated protein kinase kinase 1): inhibitor; biochemical pActivity 5.72
- MAP2K2 (mitogen-activated protein kinase kinase 2): inhibitor; biochemical pActivity 5.71
- MAPK7 (mitogen-activated protein kinase 7): inhibitor; biochemical pActivity 5.67
- NQO1 (NAD(P)H quinone dehydrogenase 1): inhibitor; biochemical pActivity 6.14
- PIM1 (Pim-1 proto-oncogene, serine/threonine kinase): inhibitor; biochemical pActivity 6.29
- PIM2 (Pim-2 proto-oncogene, serine/threonine kinase): inhibitor; biochemical pActivity 6.37
- PRKACG (protein kinase cAMP-activated catalytic subunit gamma): inhibitor; biochemical pActivity 6.41
- PYGL (glycogen phosphorylase L): inhibitor; biochemical pActivity 5.72
- RIOK2 (RIO kinase 2): inhibitor; biochemical pActivity 5.94
